vitamin D catabolic process
Macaca mulatta, Gene Ontology annotations

The chemical reactions and pathways resulting in the breakdown of vitamin D, any of a group of related, fat-soluble compounds that are derived from delta-5,7 steroids and play a central role in calcium metabolism. Specific forms of vitamin D include calciferol (ergocalciferol; vitamin D2) and cholecalciferol (calciol; vitamin D3).

Identifier: GO:0042369
Synonyms: vitamin D breakdown; vitamin D catabolism; vitamin D degradation
Parent terms: is a steroid catabolic process; is a vitamin D metabolic process; is a fat-soluble vitamin catabolic process
Aspect: biological process
Evidence codes: IBA biological aspect of ancestor; IEA electronic annotation

Genes annotated directly (3):
- FGF23 (fibroblast growth factor 23): involved in, IEA
- CYP27B1 (cytochrome P450 family 27 subfamily B member 1): involved in, IBA; IEA
- CYP24A1 (cytochrome P450 family 24 subfamily A member 1): involved in, IBA; IEA
